# hsa-miR-4420

Organism: Homo sapiens
Source: Harmonizome dataset TargetScan Predicted Nonconserved microRNA Targets
Set type: microRNA
Association: target gene-microRNA associations predicted using nonconserved miRNA seed sequences
Measurement: association by computational motif search

Genes (499):
XKR9 CTXN2 UBLCP1 CXorf51A CALCR FAM135A LMAN1 MGAT2 NEK1 F2R CD247 RAP2C OSCP1 OSBPL8 EHHADH SLC9C2 RPL11 RNPC3 IGSF5 PRB4 HECW1 PCMTD1 ANXA4 UPF3A RPL22L1
LRIF1 PLXNA4 NDUFB9 FRAT1 SOWAHB ACO1 ABCD3 TIMM9 TGS1 PIAS2 NETO1 VPS41 FXN ZBED4 DYNLT1 ZNF438 DUSP16 QSOX2 GRINA THNSL1 LACC1 CERS6 CXCL12 PRXL2C TSPYL4
LNPK CXCL8 NIFK LDAH SLC25A37 OGFOD1 TLK1 SCAMP1 ZNF536 IGSF22 EYA4 HMGB2 ALG14 SLC35E1 PSPH POP4 ANKRD17 CD28 SOSTDC1 CNBD1 ASZ1 ACOT13 ATP5PO ANKRD13C ATP5IF1
NEK4 TUT7 NGRN MAP3K7CL CEP44 ZNF230 LAMP2 PCDHB4 TRIM23 CTLA4 ZNF816 ARHGAP42 GUF1 RO60 LEPR MECOM AGPAT5 DENND1B UTY CTDSPL2 HS1BP3 BUB3 GRAMD1C PICALM RYK
MRPS7 BCL2L1 GSDME ZFYVE28 ARHGEF38 KCNQ3 ASPH CCDC68 SOWAHA PSMA2 CNPY1 GANAB ZWILCH COX10 FAM221B VSNL1 NXT2 PIP4K2A METTL4 UFM1 MED13 FAM217A GUCY2C FRMD4B JMJD4
AKR1E2 TSC2 CARINH ARL5B STK38 NPM1 ZCCHC12 TAF5L UPK2 CLTA HIGD1A SHISA3 ZNRF2 KIF20B PTTG1IP CPOX KLHL6 EPHB1 CFAP126 ANKRD49 MID1IP1 CD3G SRSF11 RBM12B MS4A3
TAFA1 PDE4DIP XPA CYP51A1 GORAB CANT1 GPATCH2 ADGRL4 BRIX1 KRT85 DCK SEMG1 KCNAB1 ZIC3 NAXE RNF152 NLN MCM8 USP12 ZMYND11 ATP6V0E1 ZDHHC15 SLC30A7 FUT2 BOD1L1
SPEN ZNF578 SSC4D SRPX2 C1QL3 IL5RA TRPC6 POLR1F GPR12 BBS7 KICS2 TRIAP1 AUTS2 UPP2 SLC44A5 DTNA VSIG1 SCP2 DTWD1 HECW2 CPED1 ZPBP2 C2CD5 SLC11A2 ODR4
WDSUB1 DISC1 KIF5B FGFR2 OR7A5 MAK16 KGD4 ATP13A4 ASCC1 IMMT ASB15 ELMOD2 WBP11 ZUP1 DNAAF5 CYP4A11 C1orf198 TIMM8A C1QTNF2 CFAP184 MYO10 KCNJ5 UGT2A3 CEP57 ANKRD26
MTCL1 ZDHHC17 GLYATL1 PAMR1 XRCC5 ADAMTS17 ENTPD6 GLRX RBM20 SNX30 CSNK1G3 SEC22C BNIP3L RBP4 PAGR1 SPOUT1 CALHM3 GALC RNF141 SCML2 IL18BP RBM27 DHFR TBC1D31 ZNF317
HDAC2 ZMYM2 KCNIP4 TBC1D9 RPL7L1 SCN3B RUBCNL JMJD6 ZNF684 SLC15A2 SPTBN1 CHP1 ADGRG2 KRABD4 SLC25A23 EIF3A MTMR4 FBXL4 SP4 ZC3H12B ATAD1 TSPAN5 SLC18A1 ATP13A3 SEMA3C
RAPH1 PABIR3 ARL5A CCN3 NSD3 TRAM1 DCTN3 HBS1L RAB27B EIF1AX GDAP2 ATRNL1 ZNF177 RIPOR2 SEMG2 KLRG1 DNAJC18 GRHL3 DKC1 RPTN TP53BP2 MCCC2 GPR65 TIGD6 ENPP4
SMIM19 KBTBD2 PLPPR4 TMEM50A KBTBD13 DTYMK CMPK1 LMCD1 LHPP ZNF311 PITHD1 TMEM70 MKRN1 ZNF559-ZNF177 FAM216B PCDH20 PFDN1 KIF1C MB21D2 GDPD1 DHRS1 KRTAP12-1 TRIM10 ZFP30 RPAP3
KIAA0586 WDR33 RBL2 CPNE3 EPGN DERA PDS5B POMP EFNB2 UGGT2 NHLRC3 CLN5 ZNF10 GBP7 MAP3K9 RASSF2 BCAT1 MED12L OPA1 SLC24A2 CMBL KCTD18 OTULINL NOTCH2 PITPNB
SNRNP48 FREM3 SAV1 P4HA1 RIMKLA ARPC5 MYLIP ODAD2 PCDH11Y PEAR1 LAGE3 ZHX1 PDPK1 KDM5C SLC10A7 CENPK STRBP GLO1 RBM7 KIAA0232 PPP2R5C UCHL5 SMURF1 ATG4A TOMM20L
TCTN2 KLHL7 FHL2 ADTRP KIAA0825 STEEP1 STRADA TMEM154 SMAD4 FANCM CD1C PLPBP SLC38A12 DDX3Y DMRT2 MOB3B CENPC UNC5D SCO1 CDCA4 FMO4 BTBD9 DMRTB1 DDX18 HMCN1
SOX21 UBTD2 KLRK1 GHR TCF7L2 LRRIQ3 TMEM260 NIPAL2 SEPTIN2 TRPM6 PURG SYTL2 KLRC4-KLRK1 MRPL15 RRP15 EREG CNN3 TMEM229A TAF5 CSMD1 RUBCN ZFP42 UBE2K PRAME AGRN
ZNF674 ZNF558 PPCDC TOMM20 TRAPPC6B TNFRSF11B MTARC1 ALX1 BTBD7 NOC3L GPR75-ASB3 TMEM156 C9orf40 DLG1 ZNF354C ZBTB7C KCNE2 TPR GJB2 SYNPO2 UGT8 SCN7A NR3C2 SLCO1A2 CFL2
FAHD1 CFAP65 ICE1 ZNF275 PLCXD3 MAF FBRSL1 AUNIP OR56A1 FAM217B C1orf226 SNX31 SH3GLB1 XG PLAGL1 RNF207 GALM RBAK TMEM128 ZBTB10 SNX16 PHF12 PTGS1 MMGT1 MAGEC1
MAP3K3 ZNF528 CHMP4C NCAM1 RAB38 ATF3 SENP6 CXCL9 SLC38A7 NSD2 ARL14EP CTSC VTCN1 ZNF483 NIPAL4 CARNMT1 RABEP1 CPA4 LOX AKT3 ABCC11 MAGEH1 EEA1 SLC15A5

Link: http://www.targetscan.org/cgi-bin/targetscan/vert_70/targetscan.cgi?mirg=hsa-miR-4420
